# PIP(22:2(13Z,16Z)/16:0)

Organism: Homo sapiens
Source: Harmonizome dataset HMDB Metabolites of Enzymes
Set type: metabolite
Association: protein-metabolite associations by manual literature curation
Measurement: association by literature curation

Genes (80):
ACAP1, ASAP1, ATP10A, ATP10B, ATP10D, ATP11A, ATP11B, ATP11C, ATP8A1, ATP8A2, ATP8B1, ATP8B2, ATP8B3, ATP8B4, ATP9A, CAVIN2, INPP5D, INPPL1, PIGA, PIGB, PIGC, PIGF, PIGG, PIGH, PIGL,
PIGM, PIGN, PIGO, PIGQ, PIGS, PIGT, PIGU, PIGV, PIGW, PIGX, PIGY, PIGZ, PIK3C3, PIK3CA, PIK3CB, PIK3CD, PIK3CG, PIP4P1, PIP4P2, PISD, PITPNA, PITPNB, PITPNC1, PITPNM1, PITPNM2,
PITPNM3, PLA1A, PLCB1, PLCB2, PLCB3, PLCB4, PLCD1, PLCD3, PLCD4, PLCE1, PLCG1, PLCG2, PLCH1, PLCH2, PLCXD1, PLCXD2, PLCXD3, PLCZ1, PLEKHA8, PLSCR1, PLSCR2, PLSCR3, PLSCR4, PLSCR5, PLTP,
PREX1, PTDSS1, PTDSS2, PTEN, TPTE2

Link: http://www.hmdb.ca/metabolites/HMDB10023
